Organism: Homo sapiens
Source: miEAA, TAM Function precursor

microRNAs (8):
hsa-mir-124-3, hsa-mir-630, hsa-mir-193a, hsa-mir-124-2, hsa-mir-30d, hsa-mir-124-1, hsa-mir-132, hsa-mir-27a

microRNA set: Transdifferentiation
